microRNA set: RNA transport (GO:0050658)
Species: Homo sapiens
Database: miEAA, GO Annotations indirect mature

microRNAs (158):
hsa-miR-1224-3p, hsa-miR-4641, hsa-let-7e-5p, hsa-miR-4451, hsa-miR-570-3p, hsa-miR-4746-5p, hsa-miR-4436b-5p, hsa-miR-302a-5p, hsa-miR-491-5p, hsa-miR-20a-5p, hsa-miR-4651, hsa-miR-4650-3p, hsa-miR-1305, hsa-miR-374a-3p, hsa-miR-1292-5p, hsa-miR-623, hsa-miR-124-3p, hsa-miR-3157-5p, hsa-miR-149-5p, hsa-miR-3185, hsa-miR-6769b-5p, hsa-miR-4274, hsa-miR-30a-5p, hsa-miR-935, hsa-miR-6809-3p,
hsa-miR-588, hsa-miR-4472, hsa-let-7f-5p, hsa-miR-944, hsa-miR-18a-5p, hsa-miR-374b-3p, hsa-miR-6766-5p, hsa-miR-6833-3p, hsa-miR-153-5p, hsa-miR-195-5p, hsa-miR-1307-3p, hsa-miR-4507, hsa-miR-4446-5p, hsa-miR-21-5p, hsa-miR-299-3p, hsa-miR-4709-3p, hsa-miR-4726-5p, hsa-miR-6796-5p, hsa-miR-6793-5p, hsa-miR-615-3p, hsa-miR-4664-5p, hsa-miR-5006-3p, hsa-miR-6744-5p, hsa-miR-4293, hsa-miR-7162-3p,
hsa-miR-2682-3p, hsa-miR-6812-5p, hsa-miR-6831-3p, hsa-miR-1260b, hsa-miR-6823-3p, hsa-miR-361-5p, hsa-miR-4640-5p, hsa-miR-1226-3p, hsa-miR-548o-3p, hsa-miR-7158-3p, hsa-miR-8069, hsa-miR-7843-3p, hsa-miR-3529-5p, hsa-miR-6747-5p, hsa-miR-580-3p, hsa-miR-4691-3p, hsa-miR-186-5p, hsa-let-7a-5p, hsa-miR-562, hsa-miR-106b-5p, hsa-let-7i-5p, hsa-miR-340-5p, hsa-miR-484, hsa-miR-6737-5p, hsa-miR-4539,
hsa-miR-30c-5p, hsa-miR-3151-5p, hsa-miR-1296-5p, hsa-miR-6838-5p, hsa-miR-202-3p, hsa-miR-4786-3p, hsa-miR-551b-5p, hsa-miR-141-5p, hsa-miR-16-5p, hsa-miR-5582-3p, hsa-miR-498-5p, hsa-miR-342-5p, hsa-miR-6819-5p, hsa-miR-6508-3p, hsa-miR-6781-3p, hsa-miR-3156-5p, hsa-miR-608, hsa-miR-4701-5p, hsa-miR-424-5p, hsa-miR-4447, hsa-miR-107, hsa-miR-539-5p, hsa-miR-4524b-5p, hsa-miR-92a-3p, hsa-miR-605-5p,
hsa-miR-2114-3p, hsa-miR-331-3p, hsa-miR-3691-3p, hsa-miR-25-3p, hsa-miR-544b, hsa-miR-191-5p, hsa-miR-3926, hsa-miR-382-5p, hsa-miR-6769a-5p, hsa-miR-6756-5p, hsa-miR-627-3p, hsa-miR-4753-3p, hsa-miR-877-3p, hsa-miR-4768-5p, hsa-miR-181a-2-3p, hsa-miR-4524a-5p, hsa-miR-4435, hsa-miR-4458, hsa-miR-103a-3p, hsa-miR-6509-3p, hsa-let-7d-5p, hsa-miR-4477a, hsa-miR-6742-5p, hsa-miR-2115-3p, hsa-miR-98-5p,
hsa-miR-4724-5p, hsa-miR-3529-3p, hsa-miR-27b-3p, hsa-miR-6832-5p, hsa-miR-1537-3p, hsa-miR-15a-5p, hsa-miR-3187-3p, hsa-miR-744-5p, hsa-let-7g-5p, hsa-miR-548s, hsa-miR-6832-3p, hsa-miR-3940-5p, hsa-miR-137-3p, hsa-miR-1323, hsa-miR-4500, hsa-miR-130b-3p, hsa-miR-155-5p, hsa-let-7c-5p, hsa-miR-4519, hsa-miR-548c-3p, hsa-miR-15b-5p, hsa-let-7b-5p, hsa-miR-211-5p, hsa-miR-34a-5p, hsa-miR-4755-5p,
hsa-miR-552-5p, hsa-let-7c-3p, hsa-miR-708-3p, hsa-miR-204-5p, hsa-miR-497-5p, hsa-miR-197-3p, hsa-miR-140-3p, hsa-miR-379-5p
